Set: Lewy body dementia
Species: Homo sapiens
Database: Enrichr library Rare Diseases AutoRIF ARCHS4 Predictions
Set type: genes associated with a disease
Resource: https://amp.pharm.mssm.edu/geneshot/

Genes (200):
CTSB, CA11, NACC2, SNPH, ADGRB2, KIAA0930, DLG4, SV2B, CNTNAP1, CABP1, TPPP, ATP2B2, STX1B, ARHGEF11, PNPLA6, CALM3, KCNH3, SLC25A23, C1QC, GRIN1, MGAT1, HCN2, CHMP4B, KCNAB2, TEF,
PPP1R9B, PDXK, PAQR6, SLC15A3, DNAJB2, SLC22A17, ACAP3, CD81, VAMP2, LYNX1, CCK, CAMK2A, USF2, HPCAL4, CHN1, GABARAPL1, NRXN2, TOM1L2, NCS1, MINK1, RAB3A, GNAO1, SNAP25, SCN1B, DIRAS1,
NUCB1, ATP6V0A1, PI4KA, NGEF, EPB41L3, KIF5A, ADORA1, KIF1A, SLC6A17, PNMA8B, SPRYD3, GABRD, ATXN7L3, ARL8A, CPLX2, MTSS2, GABBR1, IGSF8, BCL2L2, GAS7, STX1A, PPP3R1, CLCN7, ATP1A3, DAGLA,
PTGDS, TUBB4A, PPP2R5B, PACSIN1, VSNL1, RIMS3, ABHD12, TMEM151A, CHD5, ABCA2, IQSEC2, IDS, RAP1GAP, NDRG4, YWHAH, TMEM59L, DNM1, NRGN, PRNP, SPTAN1, OLFM1, PHF24, NDRG2, RUNDC3A, ITPK1,
MTURN, TMEM63B, AGAP2, AIFM3, KCNS1, CTIF, PLEKHM2, RP5-1187M17.10, SYN2, SYP, SLC6A7, SNCB, SEPTIN5, LMTK1, CLSTN3, CTSD, YWHAG, SYNGR1, SIRPA, CPNE6, PPP2R2C, MAP3K10, CLIP2, AP2M1, KLC2,
CAMTA2, LGI3, FAM163B, ARF3, MAPK8IP2, KIAA0513, PIP5K1C, GAA, RAB6B, DNAJC5, NPTXR, ATP6V0C, GRINA, ADAM11, SLC12A5, PSAP, ZER1, GRN, SEPTIN4, TOM1, PRKAR1B, NCDN, TMEM151B, SCAMP5, RPH3A,
MAP1A, ATP6V1B2, PLD3, CHRM1, FAM168A, ACP2, NAPA, CADM3, DCTN1, MAPRE3, ARHGEF25, APLP1, ABR, CAMKK2, DNAJC6, GNB1, SLC17A7, ANKRD24, MAPK8IP1, AK5, TOLLIP, ABHD8, AGAP3, NPTN, CTSZ,
FAIM2, GDI1, KCNJ9, PLEKHB1, CPLX1, ASPNAT, SYN1, SLC8A2, HPCA, LAMP1, CLPTM1, KCNJ4, SULT4A1, PSD, PHYHIP, THRA, STXBP1, GPRC5B, SPTBN4, WBP2, CEND1, FBXL16, BRSK1, LMTK3, PDZD4
